# NONMMUG024253

Organism: Mus musculus
Source: miEAA, NPInter mature

microRNAs (6):
- mmu-miR-151-3p
- mmu-miR-181a-5p
- mmu-miR-181b-5p
- mmu-miR-181c-5p
- mmu-miR-181d-5p
- mmu-miR-342-3p
